Organism: Drosophila melanogaster
Source: TFLink, small-scale evidence

Targets (2):
- en (engrailed): electrophoretic mobility shift assay [REDfly]; PMID 16155187, 20965965
- Ubx (Ultrabithorax): electrophoretic mobility shift assay [REDfly]; PMID 16155187, 20965965

Transcription factor: btd (buttonhead)
